Disease: chromosomal disease
Species: Homo sapiens
Database: Rat Genome Database disease ontology annotations
Description: A genetic disease that has material basis in extra, missing, or re-arranged chromosomes.
Identifier: DOID:0080014
Synonyms: Autosomal Chromosome Disorder; autosomal chromosome disorders; Chromosomal Disorder; chromosomal disorders; Chromosome Abnormality Disorder; Chromosome Abnormality Disorders
Parent terms: is a genetic disease; is a Congenital Abnormalities
Child terms with annotated genes: chromosomal duplication syndrome (102); autosomal dominant intellectual developmental disorder type FRA12A (1); mosaic variegated aneuploidy syndrome (7); Sotos syndrome (1); deafness, dystonia, and cerebral hypomyelination (1); Cornelia de Lange syndrome (12); Prader-Willi syndrome (15); Silver-Russell syndrome (12); branchiootorenal syndrome (10); Angelman syndrome (7); holoprosencephaly (43); Beckwith-Wiedemann syndrome (14); Thrombocytopenia 2 (2); Sex Chromosome Disorders (71); Isodicentric Chromosome 15 Syndrome (3); Chromosome Deletion (159)
Further genes annotated only to more specific terms: 393
Evidence codes: EXP inferred from experiment

Genes annotated directly (1):
- POT1 (protection of telomeres 1): EXP from CTD PMID:23502782
